Organism: Homo sapiens
Source: miEAA, GO Annotations indirect mature

microRNAs (81):
hsa-miR-106a-5p, hsa-miR-106b-5p, hsa-miR-1229-3p, hsa-miR-1233-3p, hsa-miR-1233-5p, hsa-miR-1273h-5p, hsa-miR-129-1-3p, hsa-miR-129-2-3p, hsa-miR-1323, hsa-miR-140-3p, hsa-miR-1468-3p, hsa-miR-149-3p, hsa-miR-17-5p, hsa-miR-181a-5p, hsa-miR-18b-5p, hsa-miR-190a-3p, hsa-miR-192-5p, hsa-miR-193b-3p, hsa-miR-196a-3p, hsa-miR-20a-5p, hsa-miR-20b-5p, hsa-miR-215-3p, hsa-miR-215-5p, hsa-miR-26b-3p, hsa-miR-30b-3p,
hsa-miR-30c-2-3p, hsa-miR-30c-5p, hsa-miR-30e-5p, hsa-miR-32-5p, hsa-miR-331-3p, hsa-miR-335-5p, hsa-miR-3616-5p, hsa-miR-3689a-3p, hsa-miR-3689b-3p, hsa-miR-3689c, hsa-miR-409-5p, hsa-miR-431-5p, hsa-miR-4432, hsa-miR-4668-3p, hsa-miR-4728-5p, hsa-miR-4795-5p, hsa-miR-5011-5p, hsa-miR-518a-5p, hsa-miR-519a-3p, hsa-miR-519b-3p, hsa-miR-519c-3p, hsa-miR-519d-3p, hsa-miR-526b-3p, hsa-miR-527, hsa-miR-548a-3p,
hsa-miR-548aj-5p, hsa-miR-548ar-3p, hsa-miR-548aw, hsa-miR-548az-3p, hsa-miR-548az-5p, hsa-miR-548e-3p, hsa-miR-548f-3p, hsa-miR-548f-5p, hsa-miR-548g-3p, hsa-miR-548g-5p, hsa-miR-548o-3p, hsa-miR-548t-5p, hsa-miR-548x-5p, hsa-miR-552-3p, hsa-miR-573, hsa-miR-615-3p, hsa-miR-676-5p, hsa-miR-6778-5p, hsa-miR-6779-5p, hsa-miR-6780a-5p, hsa-miR-6785-5p, hsa-miR-6799-5p, hsa-miR-6880-5p, hsa-miR-6883-5p, hsa-miR-7106-5p,
hsa-miR-765, hsa-miR-7847-3p, hsa-miR-8060, hsa-miR-92a-3p, hsa-miR-92b-3p, hsa-miR-93-5p

microRNA set: phosphatidylcholine transfer activity (GO:0120019)
